Disease: atrichia with papular lesions
Species: Homo sapiens
Database: Alliance of Genome Resources disease annotations
Description: An alopecia characterized by irreversible hair loss during the neonatal period on all hear-bearing areas of the body followed by development of papular lesions all over the body that has material basis in mutations in the HR gene on chromosome 8p21.3.
Identifier: DOID:0060689
Synonyms: APL; papular atrichia
Parent terms: is a autosomal recessive disease; is a vesiculobullous skin disease; is a alopecia
Evidence codes: IAGP association of genotype and phenotype; IEA electronic annotation

Associated genes (2):
- HR (HR lysine demethylase and nuclear receptor corepressor): implicated via orthology, IEA based on Hr (Mmu) | implicated, IAGP
- ODC1 (ornithine decarboxylase 1): implicated via orthology, IEA based on Odc1 (Mmu)
